# ZNF618 (zinc finger protein 618)

Organism: Homo sapiens
Source: ChEA3 tissue library, osteoblast
Content: genes co-expressed with the factor in samples of this tissue

Co-expressed genes (300):
REPIN1 RTL10 TRRAP ACP5 ANKS1A HCFC1 KMT2D CACTIN LARP1 RAPGEF1 BHLHE23 CARD18 GRPEL2P3 IGHV7-81 IGLC3 OR2AT2P OR7E163P RP11-273P3.1 RP11-63E5.1 HOXD13 AL078584.1 VSIG2 RRP1B PCNX3 SCGB1C1
TRDV2 TBX20 SRCAP MTOR ZBED10P DLL1 SAFB ARID1A RASSF5 ZNF703 SLC25A25 SMARCA4 RAI1 SAP25 RP11-34E5.4 HEY1 EDC4 ILF3 ADAR OR13C2 PTCH1 AR EHMT1 TLNRD1 SP9
ZC3H4 CORO6 ACTB CSNK1E CTBP2P2 C1orf226 ADGRG6 HOXC13 DCAF7 SSH2 CREBBP TCF3 EP400 AHCYP3 CDX2 CTBP1 MAGEB6 EHD3 LAD1 NDRG4 DUSP7 PRR5 GTF3C1 PPP1R9B GAGE12J
ACTA1 ZBTB39 CSNK1G2 PRRC2B MARK2 NES CIR1P2 RTN2 GBX1 TRIM6-TRIM34 MEIS2 AKT1 UTF1 ZNF598 LTK PHF2 ASB13 POLR2A PRDM13 CDC42EP4 LRP5L NNAT GNAZ MAPKAPK2 CLCN5
MAP3K5 KRTAP10-6 SNAI1P1 GPRC5B PRR22 MYF6 MATN2 TNPO2 PBX4 SIN3B CLDN11 UPF1 H3P6 WEE1 FITM1 MIGA2 CPSF1 L1CAM FOXO3B ANKFY1 CST5 NKX3-2 MMP9 THRAP3 PRIMA1
WDR5 KLHL41 EPHA7 XIRP2 F13A1 ACTC1 CISH CBX2 DENND4B AMH CHERP WNT3A ASB5 TBC1D9 AGRN CDH15 HBB TUSC1 CBFA2T3 ELAVL2 ZC3H7B IRS4 FNDC5 PLCH1 FXYD6
RP6-24A23.6 CCAR2 GNA11 RAPSN HIRA SH3GL1 HSPB3 CYP4F32P GAGE12C GAGE12D MAGEB2 RPL7P3 AC006548.26 AC073464.11 AP000362.1 CASP1P1 CH17-60O17.1 CH17-60O17.4 CTD-2272G21.1 CTD-2526L21.2 CTD-2587H24.4 CTD-2651B20.2 DUX4L10 DUX4L11 DUX4L14
DUX4L15 ENSAP3 FAM8A3P FGFR1OP2P1 GKN3P HBZ HMGB1P29 IGHV3-42 IGHV3-79 IGLV3-29 IGLV7-46 KRTAP8-2P LA16C-349E11.1 MGAT2P1 MRPL50P1 MTCO2P4 MYCLP2 NCOR1P3 OR8S21P PPP1R26P3 PPP1R2P5 RP1-66C13.4 RP11-1149M3.2 RP11-130N24.2 RP11-16F15.4
RP11-179A10.3 RP11-197B12.1 RP11-294C11.11 RP11-294C11.3 RP11-300I6.5 RP11-366M4.14 RP11-408E5.4 RP11-432M8.19 RP11-544M22.3 RP11-636N17.1 RP11-983G14.2 RP4-607J2.1 RPP40P2 SSR1P2 TRBV12-2 TRIM43CP TRIM51BP UGT1A5 UNCX USP17L12 USP17L21 VDAC1P12 VN1R91P POM121 KCNS3
SHD MYF5 SOX21 LMNB2 VGLL2 LBX1 SMIM10L2B MEPE MYOD1 OR2W3 CAMKV WT1 PPP1R26 GATA5 RERE TNFAIP2 GPR179 STING1 REXO1 SOX8 DGCR2 MYBPH OR10R3P MYL1 MSTN
TAC3 AP3D1 RP1-302G2.5 ETV6 CT45A10 TRIM55 PAX7 MYMK FOXD3 RP11-775A1.2 PLAGL2 RBM19 BEND4 ZNF609 POU4F1 TNNI1 MYOG ZC3H3 CHRNA1 SETD1B ZNF764 RP11-315D16.2 PARP1 MEGF10 RP11-320N7.1
LZTS2 HAND1 ALPK3 AC006022.4 AF238380.8 FAM166AP1 FGF4 FIGLA IL6RP1 MS4A13 OR7E83P RP11-230C9.1 RP5-1100H13.3 RP5-831C21.1 SPIC TRIM49D1 YY1P1 NKX2-4 RP11-723C11.2 HOXB8 PAGE2 SKP2 NCAPGP2 KCNH2 MYL2
